Organism: Danio rerio
Source: FishEnrichr library GO Biological Process GeneRIF Predicted zscore
Set type: genes predicted for the term from their co-expression with genes already linked to it

Genes (91):
cers2b rarab eomesa kat6a nucleolin celf1 gata5 fgfr1a vangl2 akt2 lamb1a igf2bp1 chd7 wnt2bb rnf207b zeb1b chd8 ldb3a epha4a gli2b ambra1b hells sptan1 mos cemip2
slc18a2 rock2a wnt5b ctnnb2 zbtb16a actn2b plxnb2a.1 rbm24a rbpja fzd7a qkia smo ssrp1a meis3 plod1a cad arhgap1 alcamb mical2a jam3b dag1 smarca4a yap1 notch1b ppp2r3a
zbtb4 vclb scrib ror2 kdm6ba greb1 axin1 fbn3 anln myh10 ep300a nppa llgl1 dld lama1 utp25 nolc1 popdc2 cdh2 pik3c2b frem1b kcnh6a tbx20 prpf8 uhrf1
cyp2aa9 macf1a ndrg4 smad5 fgf3 myo18ab avpr1aa en2a smarcc1a cdc25b tbp myf5 hcfc1a hspb7 sec31a mmp15b

Gene list: nucleosome mobilization (GO:0042766)
